HNRNPL (Homo sapiens): relations recorded in curated interaction databases (part 1 of 3)

HNRNPL interacts with AADAT (BioGRID) [PMID 28611215]; AAK1 (BioGRID) [PMID 28611215]; AATF (BioGRID) [PMID 31363146]; ABAT (BioGRID) [PMID 28611215]; ABCC1 (BioGRID) [PMID 26344197]; ABCC4 (BioGRID) [PMID 28611215]; ABCC8 (BioGRID) [PMID 28611215]; ABCG1 (BioGRID) [PMID 28611215]; ABHD2 (BioGRID) [PMID 28611215]; ABLIM1 (BioGRID) [PMID 28611215]; ABLIM2 (BioGRID) [PMID 28611215]; ABR (BioGRID) [PMID 28611215]; ACACA (BioGRID) [PMID 28611215]; ACAD9 (BioGRID) [PMID 32877691]; ACE2 (BioGRID) [PMID 36057605]; ACKR3 (BioGRID) [PMID 28611215]; ACP3 (BioGRID) [PMID 28611215]; ACSF3 (BioGRID) [PMID 28611215]; ACTB (BioGRID) [PMID 35831314]; ACTN4 (BioGRID) [PMID 35831314]; ACTR3 (BioGRID) [PMID 26344197]; ACTR3C (BioGRID) [PMID 28611215]; ACVR2B (BioGRID) [PMID 28611215]; ADAR (BioGRID) [PMID 32433965, 35271311]; ADARB1 (BioGRID) [PMID 28611215, 32433965].
HNRNPL interacts with ADAT2 (BioGRID) [PMID 28611215]; ADCY1 (BioGRID) [PMID 28611215]; ADCY3 (BioGRID) [PMID 28611215]; ADGRD1 (BioGRID) [PMID 28611215]; ADGRG1 (BioGRID) [PMID 28611215]; ADGRG6 (BioGRID) [PMID 28611215]; ADGRL1 (BioGRID) [PMID 28611215]; ADGRV1 (BioGRID) [PMID 28611215]; ADI1 (BioGRID) [PMID 28611215]; ADSS1 (BioGRID) [PMID 28611215]; AFF1 (BioGRID) [PMID 28611215]; AFF3 (BioGRID) [PMID 28611215]; AFF4 (BioGRID) [PMID 28611215]; AFMID (BioGRID) [PMID 28611215]; AGAP1 (BioGRID) [PMID 28611215]; AGAP3 (BioGRID) [PMID 28611215]; AGO1 (IntAct/BioGRID) [PMID 17932509]; AGO2 (BioGRID) [PMID 28611215, 35831314]; AGPAT3 (BioGRID) [PMID 28611215]; AGR2 (BioGRID) [PMID 30575818]; AHCY (IntAct) [PMID 28877994]; AHCYL2 (BioGRID) [PMID 28611215]; AHDC1 (BioGRID) [PMID 28611215]; AIG1 (BioGRID) [PMID 28611215]; AIMP1 (BioGRID) [PMID 28611215].
HNRNPL interacts with AIMP2 (BioGRID) [PMID 28611215, 35546148]; AIRIM (BioGRID) [PMID 28611215]; AKAP13 (BioGRID) [PMID 28611215]; AKIRIN1 (BioGRID) [PMID 28611215]; AKTIP (BioGRID) [PMID 27512140]; ALCAM (BioGRID) [PMID 28611215]; ALDH3B2 (BioGRID) [PMID 28611215]; ALG12 (BioGRID) [PMID 28611215]; ALX4 (BioGRID) [PMID 28611215]; ALYREF (IntAct/BioGRID) [PMID 30833792]; AMD1 (BioGRID) [PMID 28611215]; AMER1 (BioGRID) [PMID 28611215]; AMOTL1 (HPRD) [PMID 16055720]; ANAPC10 (BioGRID) [PMID 28611215]; ANK3 (BioGRID) [PMID 28611215]; ANKAR (BioGRID) [PMID 28611215]; ANKH (BioGRID) [PMID 28611215]; ANKHD1 (BioGRID) [PMID 28611215]; ANKHD1-EIF4EBP3 (BioGRID) [PMID 28611215]; ANKIB1 (BioGRID) [PMID 28611215]; ANKMY1 (BioGRID) [PMID 28611215]; ANKRD11 (BioGRID) [PMID 28611215]; ANKRD12 (BioGRID) [PMID 28611215]; ANKRD17 (BioGRID) [PMID 28611215]; ANKRD24 (BioGRID) [PMID 28611215].
HNRNPL interacts with ANKRD44 (BioGRID) [PMID 28611215]; ANKS1A (BioGRID) [PMID 28611215]; ANLN (BioGRID) [PMID 31586073]; ANO7 (BioGRID) [PMID 32176628]; ANO8 (BioGRID) [PMID 28611215]; ANTXR1 (BioGRID) [PMID 28611215]; ANXA2 (BioGRID) [PMID 35831314]; ANXA4 (BioGRID) [PMID 28611215]; ANXA6 (BioGRID) [PMID 28611215]; ANXA7 (BioGRID) [PMID 28611215]; AOPEP (BioGRID) [PMID 28611215]; AP1S1 (BioGRID) [PMID 28611215]; APBB2 (BioGRID) [PMID 28611215]; APEX1 (BioGRID/HPRD) [PMID 11809897, 28986522]; APH1B (BioGRID) [PMID 28611215]; API5 (BioGRID) [PMID 27684187, 35831314]; APMAP (BioGRID) [PMID 28611215]; APOBEC3B (BioGRID) [PMID 34004371]; APOBEC3D (IntAct/BioGRID) [PMID 28514442]; APP (BioGRID) [PMID 28611215]; AR (BioGRID) [PMID 28611215, 35785414]; ARAP1 (BioGRID) [PMID 28611215]; ARFGEF3 (BioGRID) [PMID 28611215]; ARGLU1 (BioGRID) [PMID 35271311]; ARHGAP10 (BioGRID) [PMID 28611215].
HNRNPL interacts with ARHGAP24 (BioGRID) [PMID 36168627]; ARHGAP35 (BioGRID) [PMID 28611215]; ARHGAP39 (BioGRID) [PMID 28611215]; ARHGAP44 (BioGRID) [PMID 28611215]; ARHGAP6 (BioGRID) [PMID 28611215]; ARHGAP8 (BioGRID) [PMID 28611215]; ARHGEF16 (BioGRID) [PMID 28611215]; ARHGEF18 (BioGRID) [PMID 28611215]; ARHGEF26 (BioGRID) [PMID 28611215]; ARHGEF37 (BioGRID) [PMID 28611215]; ARHGEF38 (BioGRID) [PMID 28611215]; ARHGEF4 (BioGRID) [PMID 28611215]; ARHGEF9 (BioGRID) [PMID 28611215]; ARID1A (BioGRID/HPRD) [PMID 16055720, 28611215]; ARID5B (BioGRID) [PMID 28611215]; ARIH1 (BioGRID) [PMID 28611215]; ARK2C (BioGRID) [PMID 28611215]; ARL15 (BioGRID) [PMID 28611215]; ARMC2 (BioGRID) [PMID 28611215]; ARPC5 (BioGRID) [PMID 28611215]; ARRB1 (BioGRID) [PMID 28611215]; ARRB2 (BioGRID) [PMID 28611215]; ASAP2 (BioGRID) [PMID 28611215]; ASH1L (BioGRID) [PMID 28611215]; ASMTL (BioGRID) [PMID 28611215].
HNRNPL interacts with ASMTL-AS1 (BioGRID) [PMID 28611215]; ASPH (BioGRID) [PMID 28611215]; ASPSCR1 (BioGRID) [PMID 28611215]; ASS1 (BioGRID) [PMID 28611215]; ASTN2 (BioGRID) [PMID 28611215]; ASXL2 (BioGRID) [PMID 28611215]; ATAD3A (BioGRID) [PMID 28611215]; ATAD3B (BioGRID) [PMID 28611215]; ATAT1 (BioGRID) [PMID 28611215]; ATF1 (BioGRID) [PMID 25192599, 26344197, 29884807, 35271311]; ATF6 (BioGRID) [PMID 28611215]; ATF7 (BioGRID) [PMID 28611215]; ATG13 (BioGRID) [PMID 28611215, 35271311]; ATG7 (BioGRID) [PMID 28611215]; ATMIN (BioGRID) [PMID 28611215]; ATP10A (BioGRID) [PMID 28611215]; ATP11A (BioGRID) [PMID 28611215]; ATP11B (BioGRID) [PMID 28611215]; ATP2B1 (BioGRID) [PMID 28611215]; ATP2C1 (BioGRID) [PMID 28611215]; ATP6V1A (BioGRID) [PMID 28611215]; ATP6V1F (BioGRID) [PMID 22939629, 26344197]; ATP8B1 (BioGRID) [PMID 28611215]; ATP9B (BioGRID) [PMID 28611215]; ATRN (BioGRID) [PMID 28611215].
HNRNPL interacts with ATRX (BioGRID) [PMID 28611215]; ATXN1 (BioGRID) [PMID 28611215]; ATXN2 (BioGRID) [PMID 28611215, 35831314]; ATXN3 (BioGRID) [PMID 30455355]; ATXN7 (BioGRID) [PMID 28611215]; ATXN7L1 (BioGRID) [PMID 28611215]; AUH (BioGRID) [PMID 32877691]; AUTS2 (BioGRID) [PMID 28611215]; B3GALNT2 (BioGRID) [PMID 28611215]; B3GNTL1 (BioGRID) [PMID 28611215]; B4GALT1 (BioGRID) [PMID 28611215]; BABAM2 (BioGRID) [PMID 28611215]; BAD (BioGRID) [PMID 28611215]; BAG1 (BioGRID) [PMID 34428256]; BAGE (BioGRID) [PMID 28611215]; BAIAP2 (BioGRID) [PMID 28611215]; BAIAP3 (BioGRID) [PMID 28611215]; BANP (BioGRID) [PMID 28611215]; BAP1 (BioGRID) [PMID 35446349]; BARD1 (BioGRID) [PMID 28611215]; BBC3 (BioGRID) [PMID 28611215]; BCAP29 (BioGRID) [PMID 28611215]; BCAR1 (BioGRID) [PMID 28611215]; BCAS3 (BioGRID) [PMID 28611215]; BCAS4 (BioGRID) [PMID 28611215].
HNRNPL interacts with BCR (BioGRID) [PMID 28611215]; BDH1 (BioGRID) [PMID 28611215]; BDP1 (BioGRID) [PMID 28611215]; BEST1 (BioGRID) [PMID 28611215]; BICD1 (BioGRID) [PMID 28611215]; BICRA (BioGRID) [PMID 28611215]; BIRC3 (BioGRID) [PMID 30948266]; BLNK (BioGRID) [PMID 28611215]; BLTP1 (BioGRID) [PMID 28611215]; BMI1 (IntAct) [PMID 34316702]; BMPR1B (BioGRID) [PMID 28611215]; BMPR2 (BioGRID) [PMID 28611215]; BOD1L1 (BioGRID) [PMID 28611215]; BPTF (BioGRID) [PMID 28611215]; BRCA1 (BioGRID) [PMID 26831064]; BRD4 (BioGRID) [PMID 31239290, 35987950]; BRI3BP (BioGRID) [PMID 28611215]; BRMS1 (BioGRID) [PMID 28611215]; BRWD3 (BioGRID) [PMID 28611215]; BSCL2 (BioGRID) [PMID 28611215]; BTAF1 (BioGRID) [PMID 28611215]; BTBD9 (BioGRID) [PMID 28611215]; BTF3 (BioGRID) [PMID 33644029]; BTF3L4 (BioGRID) [PMID 28611215]; BTG2 (BioGRID) [PMID 28611215].
HNRNPL interacts with BTRC (BioGRID) [PMID 36199071]; BVES (BioGRID) [PMID 28611215]; C11orf54 (BioGRID) [PMID 28611215]; C1QBP (BioGRID) [PMID 32877691, 35831314]; C1orf159 (BioGRID) [PMID 28611215]; C2CD2 (BioGRID) [PMID 28611215]; C7orf50 (BioGRID) [PMID 28611215]; C8orf82 (BioGRID) [PMID 32877691]; CAB39L (BioGRID) [PMID 28611215]; CABLES2 (BioGRID) [PMID 28611215]; CACNA1C (BioGRID) [PMID 28611215]; CACNA1H (BioGRID) [PMID 28611215]; CACNA2D2 (BioGRID) [PMID 28611215]; CACNB2 (BioGRID) [PMID 28611215]; CACNB3 (BioGRID) [PMID 28611215]; CAD (HPRD) [PMID 16055720]; CALCOCO1 (BioGRID) [PMID 28611215]; CALD1 (BioGRID) [PMID 28611215, 35831314]; CAMK2B (BioGRID) [PMID 28611215]; CAMK2N1 (BioGRID) [PMID 28611215]; CAMKMT (BioGRID) [PMID 28611215]; CAMSAP3 (BioGRID) [PMID 28611215]; CAMTA1 (BioGRID) [PMID 28611215]; CAND1 (IntAct/BioGRID) [PMID 21145461, 28611215]; CAP2 (BioGRID) [PMID 28611215].
HNRNPL interacts with CAPN1 (BioGRID) [PMID 28611215]; CAPZA1 (BioGRID) [PMID 28611215]; CARMIL1 (BioGRID) [PMID 28611215]; CASC2 (BioGRID) [PMID 28611215]; CASC3 (BioGRID) [PMID 28611215]; CASK (BioGRID) [PMID 28611215]; CAST (BioGRID) [PMID 28611215]; CASZ1 (BioGRID) [PMID 28611215]; CATSPERG (BioGRID) [PMID 28611215]; CBFA2T2 (BioGRID) [PMID 28611215]; CBX3 (BioGRID) [PMID 35831314]; CCAR1 (BioGRID) [PMID 28611215]; CCAR2 (BioGRID) [PMID 32152128, 35271311]; CCDC12 (BioGRID) [PMID 28611215]; CCDC32 (BioGRID) [PMID 28611215]; CCDC57 (BioGRID) [PMID 28611215]; CCDC8 (BioGRID) [PMID 24711643]; CCDC85C (BioGRID) [PMID 28611215]; CCND1 (BioGRID) [PMID 28611215]; CCND3 (BioGRID) [PMID 28611215]; CCNF (BioGRID) [PMID 33729478, 36114006]; CCNG2 (BioGRID) [PMID 28611215]; CCNY (BioGRID) [PMID 28611215]; CCT6A (BioGRID) [PMID 35831314]; CD2AP (BioGRID) [PMID 28611215].
HNRNPL interacts with CD99 (BioGRID) [PMID 28611215]; CD99P1 (BioGRID) [PMID 28611215]; CDC14B (BioGRID) [PMID 28611215]; CDC42BPA (BioGRID) [PMID 28611215]; CDC42BPB (BioGRID) [PMID 28611215]; CDC42BPG (BioGRID) [PMID 28611215]; CDC42EP3 (BioGRID) [PMID 28611215]; CDH15 (BioGRID) [PMID 28611215]; CDH26 (BioGRID) [PMID 28611215]; CDH9 (BioGRID) [PMID 28611215]; CDK13 (BioGRID) [PMID 28611215]; CDK14 (BioGRID) [PMID 28611215]; CDK19 (BioGRID) [PMID 28611215]; CDK5RAP1 (BioGRID) [PMID 28611215]; CDK8 (BioGRID) [PMID 28611215]; CDK9 (BioGRID) [PMID 26209609]; CDS1 (BioGRID) [PMID 28611215]; CDYL2 (BioGRID) [PMID 28611215]; CECR7 (BioGRID) [PMID 28611215]; CELF1 (BioGRID) [PMID 29395067]; CENATAC (BioGRID) [PMID 28611215]; CEP135 (IntAct) [PMID 35709258]; CEP170 (BioGRID) [PMID 28611215]; CEP170B (BioGRID) [PMID 28611215]; CEP192 (BioGRID) [PMID 28611215].
HNRNPL interacts with CEP43 (BioGRID) [PMID 28611215]; CEP63 (IntAct) [PMID 35709258]; CERS6 (BioGRID) [PMID 28611215]; CERT1 (BioGRID) [PMID 28611215]; CFAP20DC (BioGRID) [PMID 28611215]; CFAP69 (BioGRID) [PMID 28611215]; CFDP1 (HPRD) [PMID 16055720]; CFLAR (IntAct) [PMID 17353931]; CFTR (IntAct) [PMID 29924966, 31324722, 36012204]; CHCHD1 (BioGRID) [PMID 32877691]; CHCHD6 (BioGRID) [PMID 28611215]; CHD1L (BioGRID) [PMID 28611215]; CHD2 (BioGRID) [PMID 28611215]; CHD3 (BioGRID) [PMID 28611215, 28977666]; CHD4 (BioGRID) [PMID 28977666]; CHD6 (BioGRID) [PMID 28611215]; CHD9 (BioGRID) [PMID 28611215]; CHERP (BioGRID) [PMID 35271311]; CHMP4B (BioGRID) [PMID 31586073]; CHMP4C (BioGRID) [PMID 31586073]; CHMP5 (BioGRID) [PMID 28611215]; CHRM3 (BioGRID) [PMID 28611215]; CHST11 (BioGRID) [PMID 28611215]; CHTF18 (HPRD) [PMID 16055720]; CIC (BioGRID) [PMID 29844126].
HNRNPL interacts with CIDECP1 (BioGRID) [PMID 28611215]; CILK1 (BioGRID) [PMID 28611215]; CISD3 (BioGRID) [PMID 28611215]; CIT (BioGRID) [PMID 31586073]; CKAP2 (BioGRID) [PMID 28611215]; CKB (BioGRID) [PMID 35831314]; CKLF (BioGRID) [PMID 28611215]; CLASP2 (BioGRID) [PMID 28611215]; CLBA1 (BioGRID) [PMID 28611215]; CLCC1 (BioGRID) [PMID 28611215]; CLDN12 (BioGRID) [PMID 28611215]; CLEC16A (BioGRID) [PMID 28611215]; CLK2 (BioGRID) [PMID 28611215]; CLMN (BioGRID) [PMID 28611215]; CLTA (BioGRID) [PMID 35271311]; CLTC (BioGRID) [PMID 35831314]; CMC1 (BioGRID) [PMID 28611215]; CMIP (BioGRID) [PMID 28611215]; CMTR1 (BioGRID) [PMID 30320910]; CNDP2 (BioGRID) [PMID 28611215, 35831314]; CNNM4 (BioGRID) [PMID 28611215]; CNOT1 (BioGRID) [PMID 28611215]; COBL (BioGRID) [PMID 28611215]; COG3 (BioGRID) [PMID 28611215]; COL18A1 (BioGRID) [PMID 28611215].
HNRNPL interacts with COL23A1 (BioGRID) [PMID 28611215]; COL26A1 (BioGRID) [PMID 28611215]; COL4A5 (BioGRID) [PMID 28611215]; COL5A1 (BioGRID) [PMID 28611215]; COLEC10 (HPRD) [PMID 16236267]; COPB2 (BioGRID) [PMID 35271311]; COPS5 (IntAct/BioGRID) [PMID 21145461, 28611215]; COQ8A (BioGRID) [PMID 28611215]; CPAMD8 (BioGRID) [PMID 28611215]; CPD (BioGRID) [PMID 28611215]; CPEB1 (IntAct/BioGRID) [PMID 35140242]; CPNE7 (BioGRID) [PMID 28611215]; CPSF1 (HPRD) [PMID 16055720]; CPSF6 (BioGRID/HPRD) [PMID 16055720, 35271311]; CPT1A (BioGRID) [PMID 28611215]; CRADD (BioGRID) [PMID 28611215]; CRAMP1 (BioGRID) [PMID 28611215]; CRBN (BioGRID) [PMID 26990986]; CREB3L2 (BioGRID) [PMID 28611215]; CREBBP (BioGRID) [PMID 28611215, 32238831]; CROCC (BioGRID) [PMID 28611215]; CRY1 (BioGRID) [PMID 25756610]; CRYBB2P1 (BioGRID) [PMID 28611215]; CS (BioGRID) [PMID 32877691]; CSDE1 (BioGRID) [PMID 28611215].
HNRNPL interacts with CSE1L (IntAct/BioGRID/HPRD) [PMID 16169070, 26344197]; CSMD1 (BioGRID) [PMID 28611215]; CSNK1A1 (BioGRID) [PMID 28611215]; CSNK1D (BioGRID) [PMID 28611215]; CSNK2A1 (IntAct/BioGRID) [PMID 22113938]; CSTF3 (BioGRID) [PMID 28611215]; CTBP1 (IntAct/BioGRID) [PMID 28611215, 31041561]; CTBP2 (BioGRID) [PMID 28611215]; CTDSPL (BioGRID) [PMID 28611215]; CTIF (BioGRID) [PMID 28611215]; CTNND1 (BioGRID) [PMID 28611215]; CTTN (IntAct/BioGRID) [PMID 28877994, 35831314]; CUL1 (IntAct/BioGRID) [PMID 21145461, 34333526]; CUL3 (IntAct/BioGRID) [PMID 21145461, 35563538]; CUL4A (BioGRID) [PMID 28611215]; CUL5 (BioGRID) [PMID 28611215, 35831314]; CUL7 (BioGRID) [PMID 24711643]; CUX1 (BioGRID) [PMID 28611215]; CWF19L2 (BioGRID) [PMID 35271311]; CXCR6 (BioGRID) [PMID 28611215]; CXXC5 (BioGRID) [PMID 28611215]; CYB5A (BioGRID) [PMID 28611215]; CYB5D1 (BioGRID) [PMID 28611215]; CYLD (BioGRID) [PMID 27591049]; CYP4F11 (BioGRID) [PMID 28611215].
HNRNPL interacts with CYP4V2 (BioGRID) [PMID 28611215]; DAAM1 (BioGRID) [PMID 28611215]; DAB1 (BioGRID) [PMID 28611215]; DAB2 (BioGRID) [PMID 22323290]; DAGLA (BioGRID) [PMID 28611215]; DAP (BioGRID) [PMID 28611215]; DAP3 (BioGRID) [PMID 35271311]; DAZAP1 (BioGRID) [PMID 28611215]; DAZL (BioGRID) [PMID 29395067]; DCAF6 (BioGRID) [PMID 28611215]; DCAF8 (BioGRID) [PMID 28611215]; DCAKD (BioGRID) [PMID 28611215]; DCLK2 (BioGRID) [PMID 28611215]; DDR1 (BioGRID) [PMID 28611215]; DDRGK1 (BioGRID) [PMID 32807901]; DDT (BioGRID) [PMID 28611215]; DDX17 (BioGRID/HPRD) [PMID 15848144, 26344197, 35271311]; DDX21 (BioGRID) [PMID 35271311]; DDX23 (HPRD) [PMID 15848144]; DDX28 (BioGRID) [PMID 32877691]; DDX39A (BioGRID) [PMID 35831314]; DDX39B (BioGRID) [PMID 32989256]; DDX3X (HPRD) [PMID 16055720]; DDX41 (IntAct) [PMID 25920683]; DDX5 (BioGRID/HPRD) [PMID 15848144, 35271311].
HNRNPL interacts with DDX56 (BioGRID) [PMID 28611215]; DENND1A (BioGRID) [PMID 28611215]; DENND1B (BioGRID) [PMID 28611215]; DENND2B (BioGRID) [PMID 28611215]; DENND5A (BioGRID) [PMID 28611215]; DEPTOR (BioGRID) [PMID 28611215]; DFFA (IntAct) [PMID 17353931]; DFFB (BioGRID) [PMID 28611215]; DGKH (BioGRID) [PMID 28611215]; DHRS3 (BioGRID) [PMID 28611215]; DHRS7B (BioGRID) [PMID 28611215]; DHRSX (BioGRID) [PMID 28611215]; DHX15 (BioGRID) [PMID 26344197]; DHX30 (BioGRID/HPRD) [PMID 16055720, 32877691]; DHX9 (BioGRID/HPRD) [PMID 15848144, 35271311, 35831314]; DIAPH1 (HPRD) [PMID 16055720]; DIP2B (BioGRID) [PMID 28611215]; DIP2C (BioGRID) [PMID 28611215]; DLEU2 (BioGRID) [PMID 28611215]; DLG1 (BioGRID) [PMID 28611215]; DMAC2 (BioGRID) [PMID 28611215]; DNAAF5 (BioGRID) [PMID 28611215]; DNAH1 (BioGRID) [PMID 28611215]; DNAH14 (BioGRID) [PMID 28611215]; DNAJB12 (BioGRID) [PMID 28611215].
HNRNPL interacts with DNAJC13 (BioGRID) [PMID 28611215]; DNAJC3 (BioGRID) [PMID 28611215]; DNTTIP1 (BioGRID) [PMID 28611215]; DOCK1 (BioGRID) [PMID 28611215]; DOCK4 (IntAct/BioGRID) [PMID 17353931]; DOCK5 (BioGRID) [PMID 28611215]; DOCK6 (BioGRID) [PMID 28611215]; DOP1A (BioGRID) [PMID 28611215]; DOT1L (BioGRID) [PMID 35850772]; DPH5 (BioGRID) [PMID 26344197]; DPP4 (BioGRID) [PMID 34709727]; DPP6 (BioGRID) [PMID 28611215]; DPP9 (BioGRID) [PMID 28611215]; DPYSL2 (BioGRID) [PMID 28611215, 35831314]; DPYSL5 (BioGRID) [PMID 28611215]; DSP (BioGRID) [PMID 35831314]; DTNA (BioGRID) [PMID 28611215]; DTNB (BioGRID) [PMID 28611215]; DTX2P1-UPK3BP1-PMS2P11 (BioGRID) [PMID 28611215]; DUSP1 (IntAct/BioGRID) [PMID 31980649]; DUSP14 (BioGRID) [PMID 28675297]; DUSP3 (BioGRID) [PMID 28611215]; DYM (BioGRID) [PMID 28611215]; DYNC1H1 (BioGRID) [PMID 22939629]; DYNC2I1 (BioGRID) [PMID 28611215].
HNRNPL interacts with DYNLL1 (BioGRID) [PMID 35831314]; DYNLT2B (BioGRID) [PMID 28611215]; E2F3 (BioGRID) [PMID 28611215]; ECH1 (BioGRID) [PMID 28611215]; ECHDC2 (BioGRID) [PMID 28611215]; ECPAS (BioGRID) [PMID 28611215]; ECT2 (BioGRID) [PMID 31586073]; EED (BioGRID) [PMID 24457600]; EEF1A1 (BioGRID) [PMID 22939629]; EEF1A2 (BioGRID) [PMID 28611215, 35831314]; EEF2 (BioGRID) [PMID 22939629, 35831314]; EEPD1 (BioGRID) [PMID 28611215]; EFHD1 (BioGRID) [PMID 28611215]; EFNA1 (BioGRID) [PMID 28611215]; EFNA5 (BioGRID) [PMID 28611215]; EFNB2 (BioGRID) [PMID 28611215]; EFTUD2 (HPRD) [PMID 15848144]; EGFR (BioGRID) [PMID 28611215]; EHBP1 (BioGRID) [PMID 28611215]; EHD3 (BioGRID) [PMID 28611215]; EHF (BioGRID) [PMID 28611215]; EHMT1 (BioGRID) [PMID 28611215]; EIF2AK4 (BioGRID) [PMID 28611215]; EIF2B1 (IntAct/BioGRID) [PMID 17353931]; EIF2B4 (BioGRID) [PMID 28611215].
HNRNPL interacts with EIF3H (BioGRID) [PMID 32269044]; EIF3M (BioGRID) [PMID 28611215]; EIF4A3 (BioGRID) [PMID 23084401, 35271311]; EIF4G3 (BioGRID) [PMID 28611215]; EIF4H (BioGRID) [PMID 26344197]; EIPR1 (BioGRID) [PMID 28611215]; ELAVL1 (BioGRID/HPRD) [PMID 15848144, 19322201, 29395067, 35271311]; ELAVL2 (IntAct/BioGRID) [PMID 28514442, 33961781]; ELK3 (BioGRID) [PMID 28611215]; ELK4 (BioGRID) [PMID 28611215]; ENAH (BioGRID) [PMID 28611215]; ENC1 (BioGRID) [PMID 28611215]; ENDOD1 (BioGRID) [PMID 28611215]; ENOSF1 (BioGRID) [PMID 28611215]; ENPP5 (BioGRID) [PMID 28611215]; ENTPD1 (BioGRID) [PMID 28611215]; EOGT (BioGRID) [PMID 28611215]; EP300 (BioGRID) [PMID 28611215, 33742100]; EP400P1 (BioGRID) [PMID 28611215]; EPB41 (BioGRID) [PMID 28611215]; EPB41L1 (BioGRID) [PMID 28611215]; EPB41L4B (BioGRID) [PMID 28611215]; EPHA6 (BioGRID) [PMID 28611215]; EPRS1 (BioGRID/HPRD) [PMID 16055720, 35831314]; EPS15 (BioGRID) [PMID 28611215].
HNRNPL interacts with EPS15L1 (BioGRID) [PMID 28611215]; ERBB2 (BioGRID) [PMID 28611215]; ERBIN (BioGRID) [PMID 28611215]; ERGIC1 (BioGRID) [PMID 28611215]; ERI3 (BioGRID) [PMID 28611215]; ERMARD (BioGRID) [PMID 28611215]; ERV3-1 (BioGRID) [PMID 28611215]; ESCO1 (BioGRID) [PMID 28611215]; ESPN (BioGRID) [PMID 28611215]; ESPNP (BioGRID) [PMID 28611215]; ESYT2 (BioGRID) [PMID 28611215]; ETV1 (BioGRID) [PMID 28611215]; EVA1C (BioGRID) [PMID 28611215]; EVC (BioGRID) [PMID 28611215]; EVI5L (BioGRID) [PMID 28611215]; EVL (BioGRID) [PMID 28611215]; EWSR1 (BioGRID) [PMID 29884807]; EXD2 (BioGRID) [PMID 32877691]; EXD3 (BioGRID) [PMID 28611215]; EXOC4 (BioGRID) [PMID 28611215]; EXOC6B (BioGRID) [PMID 28611215]; EXOSC3 (BioGRID) [PMID 28611215]; EZH2 (BioGRID) [PMID 36517590]; F7 (BioGRID) [PMID 28611215]; FAF1 (BioGRID) [PMID 28611215].
HNRNPL interacts with FAM111A (BioGRID) [PMID 28611215]; FAM117B (BioGRID) [PMID 28611215]; FAM120A (BioGRID) [PMID 28611215, 33961781, 35271311]; FAM120C (BioGRID) [PMID 28611215]; FAM13A (BioGRID) [PMID 28611215]; FAM149A (BioGRID) [PMID 28611215]; FAM162A (BioGRID) [PMID 28611215]; FAM168A (BioGRID) [PMID 28611215]; FAM53A (BioGRID) [PMID 28611215]; FANCD2 (BioGRID) [PMID 31180492]; FARP1 (BioGRID) [PMID 28611215]; FARP2 (BioGRID) [PMID 28611215]; FBL (HPRD) [PMID 15848144]; FBP1 (BioGRID) [PMID 32041737]; FBRSL1 (BioGRID) [PMID 28611215]; FBXL17 (BioGRID) [PMID 28611215]; FBXL9P (BioGRID) [PMID 28611215]; FBXO16 (BioGRID) [PMID 28611215, 34333526]; FBXO21 (BioGRID) [PMID 28611215]; FBXO42 (BioGRID) [PMID 28611215]; FBXO6 (BioGRID) [PMID 22268729]; FBXW11 (BioGRID) [PMID 28611215]; FBXW7 (BioGRID) [PMID 33658012]; FECH (BioGRID) [PMID 28611215]; FGF13 (BioGRID) [PMID 28611215].
HNRNPL interacts with FGFR3 (IntAct/BioGRID/HPRD) [PMID 16169070, 35384245]; FGFRL1 (BioGRID) [PMID 28611215]; FGGY (BioGRID) [PMID 28611215]; FKBP5 (BioGRID) [PMID 28611215]; FLNB (BioGRID) [PMID 28611215, 35831314]; FLVCR1 (BioGRID) [PMID 28611215]; FN1 (BioGRID) [PMID 19738201]; FNBP1 (BioGRID) [PMID 28611215]; FNBP1L (BioGRID) [PMID 28611215]; FNBP4 (BioGRID) [PMID 28611215]; FNIP1 (BioGRID) [PMID 28611215]; FOLH1 (BioGRID) [PMID 28611215]; FOLH1B (BioGRID) [PMID 28611215]; FOSL2 (BioGRID) [PMID 28611215]; FOXA1 (BioGRID) [PMID 30572598]; FOXC1 (BioGRID) [PMID 34551306]; FOXE1 (IntAct/BioGRID) [PMID 25609649]; FOXJ3 (BioGRID) [PMID 28611215]; FOXK2 (BioGRID) [PMID 28611215]; FOXN3 (BioGRID) [PMID 28611215]; FOXO3 (BioGRID) [PMID 28611215]; FOXP1 (BioGRID) [PMID 28611215]; FOXP4 (BioGRID) [PMID 28611215]; FRMD3 (BioGRID) [PMID 28611215]; FRMPD1 (BioGRID) [PMID 28611215].
HNRNPL interacts with FRMPD2 (BioGRID) [PMID 28611215]; FRYL (BioGRID) [PMID 28611215]; FTX (BioGRID) [PMID 28611215]; FUBP1 (BioGRID) [PMID 28611215]; FUS (BioGRID) [PMID 25192599, 26344197, 29884807, 35271311]; FUT10 (BioGRID) [PMID 28611215]; FYTTD1 (BioGRID) [PMID 28611215]; FZR1 (BioGRID) [PMID 33306668]; G2E3 (BioGRID) [PMID 28611215]; G3BP2 (BioGRID) [PMID 35271311]; GABARAP (IntAct) [PMID 20562859]; GABARAPL1 (IntAct) [PMID 20562859]; GABARAPL2 (IntAct) [PMID 20562859]; GABRE (BioGRID) [PMID 28611215]; GALNT10 (BioGRID) [PMID 28611215]; GALNT11 (BioGRID) [PMID 28611215]; GALNT18 (BioGRID) [PMID 28611215]; GALNT2 (BioGRID) [PMID 28611215]; GALNT7 (BioGRID) [PMID 28611215]; GAPDH (BioGRID) [PMID 35831314]; GAS6 (BioGRID) [PMID 28611215]; GATD3 (BioGRID) [PMID 32877691]; GCC2 (BioGRID) [PMID 28611215]; GCN1 (BioGRID) [PMID 22939629]; GDE1 (BioGRID) [PMID 28611215].
HNRNPL interacts with GEMIN5 (BioGRID) [PMID 35831314]; GFM1 (BioGRID) [PMID 32877691]; GLDC (BioGRID) [PMID 34244482]; GLI2 (BioGRID) [PMID 28611215]; GLIS1 (BioGRID) [PMID 28611215]; GLYR1 (BioGRID) [PMID 28611215]; GMPS (BioGRID) [PMID 28611215]; GNAS (BioGRID) [PMID 28611215]; GNAZ (BioGRID) [PMID 28611215]; GNG12 (BioGRID) [PMID 28611215]; GNG4 (BioGRID) [PMID 28611215]; GNL3 (BioGRID) [PMID 28611215]; GNL3L (BioGRID) [PMID 28611215]; GOLGA4 (BioGRID) [PMID 28611215]; GOLGB1 (BioGRID) [PMID 28611215]; GOLM2 (BioGRID) [PMID 28611215]; GPA33 (BioGRID) [PMID 28611215]; GPATCH2 (BioGRID) [PMID 28611215]; GPR137B (BioGRID) [PMID 28611215]; GPR137C (BioGRID) [PMID 28611215]; GPR158 (BioGRID) [PMID 28611215]; GPT2 (BioGRID) [PMID 28611215]; GRB10 (BioGRID) [PMID 28611215]; GREB1 (BioGRID) [PMID 28611215]; GRHL2 (BioGRID) [PMID 28611215].
HNRNPL interacts with GRIK1 (BioGRID) [PMID 28611215]; GRIK2 (BioGRID) [PMID 28611215]; GRK3 (BioGRID) [PMID 28611215]; GRSF1 (BioGRID) [PMID 29395067]; GRTP1 (BioGRID) [PMID 28611215]; GSTM3 (BioGRID) [PMID 35831314]; GSTZ1 (BIND) [PMID 15889141]; GTF2H2 (BioGRID) [PMID 28611215]; GTF2H2B (BioGRID) [PMID 28611215]; GTF2H2C (BioGRID) [PMID 28611215]; GTF2H2C_2 (BioGRID) [PMID 28611215]; GTF2I (BioGRID) [PMID 28611215, 35831314]; GTF2IP1 (BioGRID) [PMID 28611215]; GTF2IRD1 (BioGRID) [PMID 28611215]; GTF3C1 (BioGRID) [PMID 28611215]; GTPBP6 (BioGRID) [PMID 28611215]; GUCY1A1 (BioGRID) [PMID 28611215]; GULP1 (BioGRID) [PMID 28611215]; H1-1 (BioGRID) [PMID 35831314]; H1-10 (HPRD) [PMID 15848144]; H1-10-AS1 (BioGRID) [PMID 28611215]; H1-2 (BioGRID/HPRD) [PMID 15848144, 35831314]; H3-4 (BioGRID) [PMID 20850016]; H3C1 (BioGRID) [PMID 26527279]; H3C10 (BioGRID) [PMID 26527279].
HNRNPL interacts with H3C11 (BioGRID) [PMID 26527279]; H3C12 (BioGRID) [PMID 26527279]; H3C2 (BioGRID) [PMID 26527279]; H3C3 (BioGRID) [PMID 26527279]; H3C4 (BioGRID) [PMID 26527279]; H3C6 (BioGRID) [PMID 26527279]; H3C7 (BioGRID) [PMID 26527279]; H3C8 (BioGRID) [PMID 26527279]; H4C1 (BioGRID) [PMID 30804502]; H4C11 (BioGRID) [PMID 30804502]; H4C12 (BioGRID) [PMID 30804502]; H4C13 (BioGRID) [PMID 30804502]; H4C14 (BioGRID) [PMID 30804502]; H4C15 (BioGRID) [PMID 30804502]; H4C16 (BioGRID) [PMID 30804502]; H4C2 (BioGRID) [PMID 30804502]; H4C3 (BioGRID) [PMID 30804502]; H4C4 (BioGRID) [PMID 30804502]; H4C5 (BioGRID) [PMID 30804502]; H4C6 (BioGRID) [PMID 30804502]; H4C8 (BioGRID) [PMID 30804502]; H4C9 (BioGRID) [PMID 30804502]; H6PD (BioGRID) [PMID 28611215]; HACD3 (BioGRID) [PMID 28611215]; HDAC4 (BioGRID) [PMID 28611215].
HNRNPL interacts with HDAC5 (BioGRID) [PMID 21081666]; HDAC8 (BioGRID) [PMID 28611215]; HDGF (BioGRID) [PMID 35831314]; HEBP2 (BioGRID) [PMID 28611215]; HECTD1 (BioGRID) [PMID 28611215]; HECTD4 (BioGRID) [PMID 28611215]; HERPUD1 (BioGRID) [PMID 28611215]; HEXIM1 (BioGRID) [PMID 29845934]; HEXIM2 (BioGRID) [PMID 28611215]; HIF1A (BioGRID) [PMID 28611215]; HINT2 (BioGRID) [PMID 32877691]; HIPK2 (BioGRID) [PMID 28611215]; HIPK3 (BioGRID) [PMID 28611215]; HIVEP2 (BioGRID) [PMID 28611215]; HIVEP3 (BioGRID) [PMID 28611215]; HM13 (BioGRID) [PMID 28611215]; HMBOX1 (BioGRID) [PMID 28611215]; HMG20B (IntAct/BioGRID/HPRD) [PMID 16169070]; HMGA1 (IntAct/BioGRID) [PMID 18850631]; HNRNPA0 (BioGRID) [PMID 22939629, 35271311]; HNRNPA1 (IntAct/BioGRID/HPRD) [PMID 15848144, 17643375, 22446626, 22939629, 25324306, 26496610 and 3 more]; HNRNPA2B1 (IntAct/DIP/BioGRID/HPRD) [PMID 10441480, 15848144, 22939629, 23976881, 28611215, 35271311 and 1 more]; HNRNPA3 (BioGRID/HPRD) [PMID 15848144, 22939629, 28611215, 35271311]; HNRNPAB (BioGRID) [PMID 35271311, 35831314]; HNRNPC (BioGRID/HPRD) [PMID 15848144, 28611215, 33961781, 35271311].
HNRNPL interacts with HNRNPD (BioGRID) [PMID 22939629, 26318153, 35271311, 35831314]; HNRNPDL (BioGRID) [PMID 22939629, 35271311]; HNRNPF (BioGRID) [PMID 28611215, 35831314]; HNRNPH1 (BioGRID) [PMID 22939629, 26344197, 26760575]; HNRNPK (BIND/IntAct/BioGRID/HPRD) [PMID 10772858, 10809782, 15848144, 16055720, 22939629, 26344197 and 3 more]; HNRNPLL (BioGRID) [PMID 35271311]; HNRNPM (BioGRID) [PMID 22939629]; HNRNPR (BioGRID/HPRD) [PMID 15848144, 22939629, 35271311, 35831314]; HNRNPU (IntAct/BioGRID/HPRD) [PMID 15848144, 16055720, 26496610, 33174841, 35271311, 35831314]; HNRNPUL2 (BioGRID) [PMID 33961781, 35271311]; HOOK2 (BioGRID) [PMID 28611215]; HOXB6 (BioGRID) [PMID 28611215]; HOXC4 (BioGRID) [PMID 28611215]; HP1BP3 (BioGRID) [PMID 28611215]; HPCAL1 (BioGRID) [PMID 28611215]; HPN (BioGRID) [PMID 28611215]; HPS3 (BioGRID) [PMID 28611215]; HPS5 (BioGRID) [PMID 28611215]; HS2ST1 (BioGRID) [PMID 28611215]; HSD11B2 (BioGRID) [PMID 28611215]; HSD17B14 (BioGRID) [PMID 28611215]; HSD17B7P2 (BioGRID) [PMID 28611215]; HSF1 (BioGRID) [PMID 35831314]; HSPA1A (BioGRID) [PMID 35831314]; HSPA1B (BioGRID) [PMID 35831314].